# BRD3 (bromodomain containing 3) (part 5 of 7)

Organism: Homo sapiens
Source: GTRD 20.06
Method: at least one ChIP-seq meta-cluster of the factor in the promoter, -1000 to +100 bp from the transcription start site

Bound genes, continued:
DOCK5, CXCR2, LPAR1, LINC00886, ENSG00000228242, AL158211.3, ENSG00000258739, EFNA5, ENSG00000274293, ENSG00000214178, BANK1, LRPPRC, PTCD2, AL160291.1, ADGRA1, SLC22A2, SMCR8, SIM1, P3H4, MIR196A1, PRR3, LRFN3, CEP95, MT-CO1, ZNF862,
C1QBP, IQANK1, ENSG00000255236, ZNF552, INHA, LRG1, CTXN1, LINC02891, RPS4Y1, AC005618.1, RAB33A, PARP16, SLC7A6OS, LEPROT, C12orf43, LINC01091, SEC24B, CFAP251, RHOG, DHX33, NIBAN3, MOXD1, GABRB3, IL6ST, BBC3,
ENSG00000267699, ENSG00000258711, CNPPD1, UTP14A, MCM8, ZC3H12A, SPEF2, ADD2, ARID3B, SLC38A4-AS1, AC024610.2, C18orf54, TRIM16, SMARCA5, SMARCD2, ACBD5, SEPTIN4-AS1, ALDH4A1, WDR83, FAM86DP, SAT1, ANGPTL1, AP005121.1, H2AZ2, RIGI,
DTNBP1, MPDU1-AS1, AC103591.3, RNVU1-15, CDH13-AS2, TTYH3, ENSG00000281420, TPRG1LP1, COG2, SCNN1A, LAMA5, FNIP1, ENSG00000231210, ZHX1, UQCC1, ENSA, AC098850.2, ENSG00000233672, TICAM1, NDC80, RXRB, LOC124904242, ENSG00000236008, MCRS1, TMEM120A,
GALNT5, TMEM243, MRPL52, RAB11B-AS1, SNHG4, UBB, ZNF530, AC126696.1, LGALS3BP, FRA10AC1, VDAC3, ENSG00000278009, CDC37L1, ELAVL3, ENSG00000249673, MMS22L, RNASE6, PDCL3, LRMDA, SNORA36A, ENSG00000256540, ATXN7L2, ENSG00000200895, CLN8-AS1, OSMR,
ENSG00000279106, CDK15, ZNF460-AS1, LOC100507053, AL161756.1, FYCO1, FOCAD-AS1, PANK1, MTM1, OTULIN, PCAT5, TRIM56, POU6F2, C15orf61, LRRC78P, ZNF540, GFI1, EEF1AKMT1, ENSG00000259784, TMEM135, ENSG00000232298, SNORA71D, ZNF850, KIF18A, ENSG00000227775,
USP28, CD302, ISL2, ALG10B, RNF149, CNP, RIN3, ENSG00000253133, BANP, LINC01169, USP2-AS1, TMEM167B, AC007881.3, AP001363.2, OCEL1, ENSG00000235410, ALKBH6, ENSG00000261886, EVI2B, BTF3L4, ABCA10, ENSG00000278077, SMURF1, CORO2B, HERC5,
PLAAT5, PRSS35, HDGFL3, SVIP, MIR4690, CHCT1, NNMT, PCGF5, COLGALT2, KLHL12, ENSG00000269476, MIR5194, DBIL5P, TTI2, MIR4435-2HG, ZFAND4, AC004257.1, FAM219B, JSRP1, PLEKHA1, TMEM8B, CCN2, GALNT2, SPR, SFPQ,
OXGR1, OXLD1, OSBPL9, N4BP2L1, PARP14, RRAS, MIR3189, USP5, ENSG00000244301, LOC124901990, BCRP8, KCNH3, RAPGEF5, MRPL27, AP3B2, AL021878.2, FAM220A, DYM, BAZ2A, SLC35D4, BCL11B, AC104389.5, AC124276.1, SFTA1P, RNF180,
BX005266.1, HNRNPUL1, ZFP69, BRD1, SOCS2-AS1, ENSG00000206976, ENSG00000219682, PTMA, PPP1CB, SPTLC1, PPA1, TMEM117, ENSG00000213160, RPH3AL, ENSG00000264920, ZNF711, SPON2, WDR47, STK11, JAML, FOXH1, SLC7A6, LOC729532, ENSG00000268889, PRRC2C,
XRRA1, GIMAP2, DGKH, TMEFF2, RIMKLB, PCSK4, VPS35L, MLC1, OXR1, RFWD3, TEDC2, DDX49, S100Z, DPYD, ENDOU, ICE1, LONRF3, SWT1, SNX4, STOML1, COA4, TTLL11, PERP, ARSL, SLC4A7,
NOL10, AC004803.1, SUZ12, PLEKHB2, AL031773.1, ENSG00000233691, RPS27, CCNB2P1, UAP1L1, CDC42EP2, MOB4, CDKN2AIP, BBIP1, TSLIG3C, DBF4B, GTF2H3, LOC101927609, AC010997.5, ENSG00000251015, TRMT112, AC010542.4, MRPS25, PGGHG, TMEM121B, GLUL,
ADD3, GPAA1, PANX1, USP4, HOXD11, ZNF502, SPEN, ADNP2, LUCAT1, CHPF2, ZNF165, LOC100420122, LSR, AAAS, MRPL15, COX10-DT, ZMYND11, RNU6-652P, SLC16A8, ARHGAP20, TMEM278, PPP4R3A, SLC4A1AP, AC018926.2, HOXC10,
VTN, RNU5F-8P, STRA6, ENPEP, ZNF384, NQO1-DT, MGST2, GJB7, CEBPA-DT, OSBPL3, EGFLAM-AS5, TRAPPC11, CSPP1, AL023881.1, FBLL1, C19orf44, ENSG00000255958, MAML1, SPINDOC, GTF2F2, NVL, AC027682.6, TBC1D22A, ZSWIM7, KASH5,
TRIM22, STX16, MIR662, ZSWIM9, AC079305.3, CAMTA2, RBM24, DGKA, USPL1, USP13, PRDX2, MTSS2, MLH1, RNPC3, PRKCH, SUGT1P4-STRA6LP-CCDC180, RPS7, ENSG00000279166, CEMP1, AGPAT4, NBPF1, MRPS23, BRI3BP, LYPD5, UBA2,
RPL34P6, H2BC15, EXOSC8, Y_RNA, ENSG00000231441, ENSG00000260103, ANGPT2, SGTA, COQ7, IFFO2, ZNF77, BAIAP3, ZNF618, TP53RK, CREBBP, TRDJ1, AC069148.1, RNASEH2C, TBX3, ENSG00000280734, H2AX, TAOK3, TMEM256, MPHOSPH9, RNF168,
DENND5B-AS1, MAPK7, ZNF789, BOC, FOXO3, SGCB, SNORD24, SMIM30, PPP2R3B, VAV1, SAMTOR, TSR3, TUBGCP2, RPUSD1, NRDE2, ENSG00000276771, GPR37, PACS1, AC105020.6, CPNE8, C4orf46, CCDC18, CD320, EIF2AK1, RALA,
ENSG00000226445, ENSG00000260479, PMFBP1, RER1, SCMH1-DT, UNC119, PDZD11, ZNF70, ENSG00000133961, LCDR, MED13L, FGF2, FMR1-AS1, LNCMB1, COPS8-DT, CASQ1, SENP5, ENSG00000181135, FBXO3, CELF1, LIN37, DDB1, ZNF143-AS1, TLN2, MIR202HG,
POLG, NEPRO-AS1, DDX39A, SCAMP5, URI1, LIX1L-AS1, GALNT12, GPBP1L1, ISCA2, HOXD8, PNMT, RPL23AP97, LOC730668, ENSG00000279686, ZNF555, TEX10, TMEM191A, COL13A1, TGDS, ENSG00000259269, HMGA2, SLFN12L, NUSAP1, KLK8, PDAP1,
ENSG00000224441, TRAF6, CEBPD, MIR4487, ENSG00000250727, KLF6, LOC105370777, TTLL10-AS1, WDR87, MYO9B, COX10, IRAK1, AC118755.2, SIRT2, SRSF10, AC092468.1, AC067930.3, NUP188, RAB37, ROCK1P1, TAF1A, ENSG00000267653, ADGRA2, CCDC28A, PIK3CB,
SNHG20, SNW1, UBE2E3, RNU4-39P, SLC5A8, GRAMD4, TNPO2, WDR1, AC099552.3, LOC102724877, KCNQ1OT1, RFESD, SLIRP-OT1, ENSG00000231802, RSPH3, ICE2, H2BC20P, S100A5, STK24, AGTRAP, ADPGK-AS1, DECR1, RPL27A, MPZL1, TRIM8,
TUBB, PNO1, METAP1D, GMNN, PLD1, WDR7, RAB6B, AC015909.4, MOSPD3, TMEM106B, CASP10, DHRS4L2, DISC1, LAT2, RTN4, PYGO1, KCTD10, ZNF33A, PPOX, ZYG11A, LINC03100, ARHGEF9, ANGEL2, TTL, BNIP3,
ALG13, POLD2, LOC100289230, TRIM6-TRIM34, ARL10, AC010761.2, EPS15L1, SSH1, CHD1, TLR1, EXOC1, LRP10, LSM14A, AC008415.1, LIMA1, STMP1, FBXO31, ALG12, C17orf58, SMC6, ATP6V1F, FRMD3, PIGBOS1, CLPTM1L, ETFB,
PPP1R42, PRKAR1A, METTL14-DT, ENSG00000203441, UBXN2A, HAPSTR1, TATDN3, SPIN3, ENSG00000263020, ENSG00000243494, HCG25, TMEM123, RPL32P23, EPS15, PHLDB3, TMEM259, ENSG00000239969, ENSG00000267314, SETD9, STN1, DERA, INAVA, KRI1, SLC22A15, ZNF267,
LASP1, SEC11A, ENSG00000281741, CSTF3-DT, DDX19B, LINC02285, ZNF345, DAG1, ENSG00000251151, DONSON, AC003988.1, C19orf38, ENSG00000283635, WDR90, ENSG00000168852, AC084125.4, GPRC5C, MYH15, UQCR10, HRH1, RFX7, TOP3A, RNVU1-2, AP3B1, PSD2-AS1,
HIRA, MIR5696, KCTD16, SOD1, AL137246.2, EPB41L4A, GIPC2, TBCEL, ACTMAP, ENSG00000260404, SNTB2, ATG4B, ENSG00000229647, TOMM20L, ENSG00000245281, HNRNPA3, CEP85, RANGAP1, CSRP3, MIR99AHG, NECTIN3, NMRK2, SNRPF, RBX1, ENSG00000228288,
PDCD11, RECQL5, NUS1, LAMA1, ENSG00000236200, COPS9, TXNDC17, FGF12, VCPKMT, MAP3K12, BOD1L1, RSPH14, ENSG00000245112, SACK1H, ADGRG5, B4GALNT4, AC107079.1, CHAMP1, GPLD1, SLC9A1, KLHL8, CHD1L, CABYR, ANKRD42, CWF19L1,
PCDHB13, ERCC6L2, H4C8, LRRC42, STXBP3, OPN3, ZFP28-DT, MTMR4, RNU7-1, ENSG00000229598, ETS2, AC008763.1, DCAF16, CATSPERG, FLOT2, SLC33A1, LSM2, MBD4, MIRLET7I, MAPK1IP1L, LOC101929297, SLC12A8, TILRLS, RCC2, C8orf34,
RNFT1, TTC4, KDM2A, PITRM1, AL139384.2, NDRG2, ENSG00000272693, MRAP2, RNU6-1223P, SLC25A46, AC133539.1, ZNF649, ENSG00000269755, PAXIP1, POU4F1, ENSG00000279613, PPBPP2, KMT5C, NECTIN1, ENSG00000248092, ENSG00000237054, BLTP3B-DT, MMADHC, RECQL4, ENSG00000231711,
ENSG00000256514, CCNK, LINC02210, TMUB2, POM121, CASP8, WARS2, PRKAG2, ANKLE2, ANO10, SUOX, PRRT1, MIR4439, ECT2, MAPKBP1, NAA20, LINC01609, ENSG00000276116, ENSG00000228015, ACSL4, ENSG00000257839, ANAPC4, AC007347.1, SNORD52, COA7,
SLC17A5, B3GLCT, ARL14EP, CLTC, ENSG00000283143, PNPT1, VPS13A, GRAMD1A, EXOSC1, SLC4A4, PNLDC1, INTS7, ABCB6, ENSG00000255326, SMARCD1, TSPOAP1, ENSG00000213204, ATP8B1-AS1, ENSG00000177822, CENPT, ENSG00000235501, STAT5B, ZNF573, MYPN, FLG-AS1,
PNP, UBE2V2, DGAT1, GALNT18-AS1, LDB2, ENSG00000281937, STYX, ARHGEF1, ENSG00000218596, SYTL1, SLC16A9, SGMS1, FGFR4, LBHD1, PCBP4, RBM18, ZNF503-AS2, STX10, PPIL2, ENSG00000249262, RASSF2, CALR3, BMP8B, ENSG00000268266, LINC00662,
ENSG00000279069, ENSG00000256196, GLDN, ENSG00000176912, ENSG00000260173, GAR1-DT, DIP2B, ENSG00000254363, SGPP1, PRELID3A, ENSG00000272192, MRGPRF, ENSG00000238045, RBBP8NL, ENSG00000244541, ENSG00000256206, CDK2AP1, CERS6, BAHCC1, AL357054.4, CD84, ZNF84, AL360182.2, MYL12B, ENSG00000253669,
CRELD1, ZMAT1, ENSG00000229539, NUDT8, TPD52L2, ATF5, TBCD, PRKDC, LINC01507, PTPN9, ENSG00000271918, CT66, ETV3, AC008875.1, ENO1-AS1, PIK3R2, ENSG00000248668, KIAA0319, FMOD, LMAN2L, PIF1, KRT8P12, MRPL38, LOC124904721, DNAJC27,
EIF3H, AC015574.1, HMBOX1, ENSG00000280161, AC012313.7, AL138995.1, TIPIN, AC005520.5, ENSG00000279425, ASAP3, BEX3, AKAP2, LY96, TTC9C, RNU6-117P, AL133268.3, ALG8, PEF1, STOM, SERTAD2, ZKSCAN2-DT, RPL7AP56, LIMK1, PCOLCE, BCAR3,
PPIL6, H2AC17, PRAME-AS, ENSG00000254799, EIF4E, CHMP1A, AC015802.5, ABCB7, ARTN, BLTP3B, AAGAB, IQCN, F2RL1, TUBG2, MIR6801, TMEM35B, USP53, MRPS9-AS2, AL121583.1, MYLIP, CARS2, MIR4733, SIGMAR1, ENSG00000215448, TOGARAM1,
CAGE1, LOC124900243, SGO1, COMMD1, AL138767.1, ACOT4, TMEM71, SNORA63B, MMP11, MTCL1, CD55, PEG10, AKNA, P2RX4, LUARIS, AC064836.3, PYCR2, NUAK1, SNORD101, ENSG00000244560, OCIAD1, ERGIC2, DPY30, TAS2R1, ARHGAP33,
AC008667.1, SLC35F2, QARS1, AC068987.2, PSMD5, RNU6-869P, TTC17, FARP2, CHPT1, UPK2, AC023389.1, STXBP5, AL513327.1, H2BC10, LOC105377853, SDHAF1, FOXP4, PI4KB, TDRD3, LINC02981, TRMT1L, ATOSA, PARP10, SUGCT, ANO7,
ENSG00000224043, SLC25A22, ENSG00000228236, VMA12, TPRA1, TRAPPC4, WDR75, TBC1D25, LRRFIP2, NPR3, SHQ1, MAPK10, ARHGEF19, ENSG00000231840, DEGS1, MIR425, RNA5SP456, LINC00240, ENSG00000268518, LINC01962, PSMB10, CS, SSR1P2, WDTC1, VAX2,
HMGCLL1, SERPINH1, AC016738.1, ATP6V1H, ENSG00000274949, RNF169, LINC00460, MIR4635, ORC3, DCP1B, ENSG00000244239, ALPK2, AL133343.1, SNORD46, AREL1, LACTB2-AS1, C3AR1, NKX2-2, TMEM169, RAD52, HYOU1, LYST, RETREG3, ENSG00000260093, AC026124.2,
TSPAN10, FAM131A, HRAS, RNFT2, MZB1, NSMAF, XPO5, NPTN, MIR5087, LHPP, TRMT10C, ZNF337-AS1, ENSG00000259720, SPCS3-AS1, EPS8L2, AC116036.2, AL512288.1, PRPF19, GOSR2, EPHA4, LACTB, NRM, SF3A3, DNAAF5, TMEM18,
OBI1, ENSG00000255872, ZMIZ1, ENSG00000255679, DTNA, CDC123, UNC45A, VPS13B-DT, AC015909.3, KCTD14, MEF2C, SNHG33, PTEN, PGLS, KLHL42, SUMO2, SLC39A7, ENSG00000257303, RN7SL736P, RABGAP1L-AS1, ZSCAN20, SNORD35B, ENSG00000257390, SEC61A2, DNAJC25-GNG10,
DTYMK, CDK8, IKBKG, ENSG00000267475, GTF2E1, HMGCS1, ENSG00000234699, ENSG00000250507, CEP290, CUL5, SPATC1, ATP6V1D, TIFAB, NBN, GHRLOS, WARS1, SETDB1, IL5RA, PSPN, MIR3939, EIF4H, ZNF43, AC015912.3, ITGB8, ENSG00000213386,
PRRT2, ZBTB45, LINC02766, PITX1, CCDC121, UQCRC1, LOX, ENSG00000273596, MDH2, S1PR5, CBX3, NYX, ZBTB21, PSMB9, RPS15A, NMRK1, U91328.2, PPWD1, PAK1, ABHD13, ENSG00000259609, RASSF3, AL080276.2, ENSG00000244619, BEST1,
EXOSC7, AL357033.3, DANCR, TTC27, ESR2, MRPS18C, ENSG00000273106, ENSG00000267685, LARS2, DRC4, UGDH, PRDM2, ENSG00000248278, FSAF1, MPPED2, ACO2, RN7SL525P, AACS, AC128709.1, ENSG00000224897, AC246680.1, AP5M1, APOL2, ACCS, AC005912.2,
TAF6L, PEX13, AL627171.1, YKT6, SNX30, FMO5, KLF1, SEPTIN7P12, EBF2, RPS6KB2, SEL1L, OTUD4, RUFY1, AC110285.5, AC124067.4, MFSD8, LIMS1, PSMA7, AC131971.1, USP19, ZNF202, CSNK2A1, SCMH1, RBM10, PCMTD1,
ENSG00000282278, ANKRD11-DT, AC005342.1, ENSG00000176124, SPINT1-AS1, BACC1, ZMYM2, TFB2M, COX7C, ENSG00000261691, ENSG00000219491, C9, AC051619.7, CD81-AS1, MB, SLC29A2, PLEKHA5, ERN1, CFAP298, AC011518.1, RPS2, ADAM9, ZNF688, ENSG00000272617, AL589765.4,
SAXO2, LOC102724087, SYT10, ENSG00000267530, GGCT, TMEM121, ENSG00000254887, ZNF321P, RTN1, SF3B5, RNF115, HACD4, RN7SL146P, TANK, NUDT12, ZNF594-DT, ABCB8, EEF1A2, AC008840.1, IRGQ, ENSG00000226038, ENSG00000258446, CCNE2, GATA2, PTK2,
EIF2B1, RMRP, SLC39A13, AC008572.1, PHYKPL, TIFA, TLE2, PRPF40A, WDR3, LRP11, PEX6, GGA1, L3HYPDH, ZBED1, ARSJ, DGKE, PHKG2, MSH6, ENSG00000145391, AC080038.2, ADRA2C, ARHGEF10L, TNKS, ENSG00000259341, ENSG00000235371,
JADE1, ENSG00000256100, CCDC22, TRMT10A, JMJD8, PRR4, AC108488.1, IL17RC, FTO, LATS1, AC020900.1, AC073508.3, ENSG00000246898, LSM11, ZNF391, GRHL2-DT, ENSG00000278922, IDH1, GNB1L, MSH5, SPAAR, MTG1, AL445645.1, RNF185, TMED3,
CHST15, MOB1B, GOLGA2, POLR2F-AS1, PITPNA, WDPCP, ALKBH2, CDHR2, FBXO38, SUSD6, PPFIA4, EZR, RFX2-AS1, ENSG00000261227, AC114737.3, ALG1L10P, KCNAB1, TEX261, ENSG00000256292, ENSG00000167774, ENSG00000267121, HDIP1, LIFR, ENSG00000254610, TRAPPC1,
MOV10L1, VEZT, XRCC2, PCDHGB2, POC1A, GSR, ENSG00000176222, FTSJ1, AL359636.1, SNORA70, FIRRE, ENSG00000283549, IZUMO4, PAX8, EXOC2, ARHGEF39, MCC, RNU5E-1, ZNF19, RGL1, WDCP, ADAM17, MIR3197, NOL3, SPCS1,
SERPINB7, MYRF-AS1, PPP3CC, ITFG2, FEN1, HLA-F, NLRP1, PROSER2, AP004609.3, CLASP2, MYO7A, CAPN1, JMJD7, GNG7, NT5DC3, PRR12, COX7B, MIR4777, RBBP9, MIR619, MTOR, LATS2, VPS4A, THBS3, STC2,
RPS29, NUDT6, HSD17B10, MIMS1, ZNF517, PDCD10, AZU1, USP34-DT, FAM229B, VASN, BKGD, CYCS, TOP1, MFN2, TRIM41, ENSG00000213956, PDXDC2P, HHAT, TSNAX-DT, SLC2A9, LAMTOR3, ENSG00000256155, ENSG00000233871, PRSS36, LOC105376429,
FYTTD1, ZSWIM6, PKD1L2, DPY19L2, PARD3, ENSG00000226419, ZMAT5, AC009950.1, CIMAP3, TTC12, ZNF286B, SRD5A3-AS1, SMIM22, PICART1, ZNF251, BLVRB, OGT, ENSG00000279369, ERV3-1, ITGA3, LINC01426, ZKSCAN8, LINC01779, AC004080.4, TSC22D4,
ENSG00000217094, SEC63, ZNF529, PDXDC1, ZNF114, SERBP1, ENSG00000246095, ZBTB38, FADD, COX20, ST20, SNORA65, EFTUD2, NDUFA3, PTRH1, PDE4DIPP6, YEATS4, ARFGAP1, MTCH2, PAK6-AS1, CHD3, KPNA2, PIGC, AC008805.2, MRPS5,
TAB1, PIP4P1, ATP7A, ENSG00000203321, ZCCHC3, FKBP1C, SDSL, OSM, UBE3B, SETD2, CYB5R5, SIRPG, MTREX, SACM1L, ST3GAL6, MIR34AHG, MCF2L2P1, TPR, KIRREL2, ATP5F1E, RAB3GAP1, MAP3K20, ADAM7-AS2, GTF2H4, NECAB3,
PSMD6, EPHA7, SYN2, ENSG00000229989, HAUS8, PRH1-PRR4, MYO5C, SLC27A4, PKD1P6, AL008635.1, ADGRG6, BLCAP, SMG6, UBE2F, TPMT, BRD10, EHD2, UQCR11, AC211433.2, TUFM, AC110285.2, TMEM109, NDUFS1, ENSG00000263293, FOSL1,
CCDC169-SOHLH2, STAG3L3, YIPF3, AKAP9, CAMLG, SLC3A2, AIFM3, CDC42BPG, ENSG00000259215, SQLE, ARRDC3-AS1, LINC02090, ZNF566-AS1, HDAC11, MLKL, AC011462.4, ENSG00000235058, ELMOD2, EDRF1, ST20-MTHFS, ENSG00000270607, HGH1, TSPYL4, SLC35B1, KRT18P59,
ZNF528, RTN4RL2, LINC00474, AC009088.3, GNA11, TRMT13, ANKRD34A, AC026726.1, CLP1, KLHL10, SLC22A11, AL449423.1, LMF1, LMNB1-DT, RPL10A, COA8, MEMO1P4, ADPRM, ABCB10, SUSD4, NRBP2, UMAD1, TLCD1, XPNPEP1, ZBTB46,
PARP15, LOXL1-AS1, PTGIR, BMP4, AL162258.2, AMZ2, PAWRP1, WDR49, AFG2A, SERPINE1, PGAP3, SPEN-AS1, ZHX1-C8orf76, ATP2A2, ZFAND2A, ACOT2, NIFK, ENSG00000249650, LOC124902453, WWTR1, PPP6R1, ZNF717, PRSS57, CTSD, TMEM168,
ENSG00000115239, RPL39L, ENSG00000230695, AL139286.2, UTP11, ABRAXAS1, TOMM6, LINC03065, ENSG00000246263, AVL9, MIRLET7IHG, OSBPL10, SMYD2, HDAC7, PSME1, MLEC, SLC25A51, MIR5700, RPS6KA3, TMEM41B, SELPLG, DNAJB4, MCTS2, DHDDS, MECR,
MCF2L, BNC2, SLC5A4-AS1, RPA3, SNORD28, EHMT2, AC005757.1, LAIR1, MIR5088, PUS10, ZNRF3, POLR2F, AL139420.2, MRPL43, COLEC12, LRP1B, CAPZA1, EPN3, MAN2C1, RAB30, CARMIL3, DOCK2, KIAA2013, CAPN12, CRKL,
FBXL19, OAS1, SANBR, PDGFB, ENSG00000260521, ZNF507, ITPR1-DT, SLC38A11, RNF214, ARHGAP12, ULBP3, FCHSD1, HES7, GGPS1, VEGFA, MIR4500HG, ADI1, MT-TA, CALB2, S100A6, AC023790.2, ZDHHC16, LINC00467, TMEM44, BEX1,
TRIM52, PCGF3-AS1, RBM8A, CFLAR-AS1, TBPL1, MPHOSPH8, ENSG00000260342, ILF3, PRUNE1, ENSG00000248503, TOM1, CSGALNACT1-AS1, HELZ2, LRP3, VIM, ENO4, KCTD21-AS1, PER2, MATN2, DCAF5, SMG1P5, AC112220.2, SLC12A4, ZNF596, FNDC11,
ALCAM, SCNN1D, RNF103-CHMP3, YOD1, ALDH3B1, FZD4, ZNF561-AS1, H2AC20, HECW1, MINDY2, AC091564.3, CERT1, TRIM7, KCNK4, SNORD4A, FAM169A, PACSIN3, ENSG00000267733, GBE1, NRG1, SYCE1, CHERP, TCTN3, SLC16A1, SPECC1-DT,
ARC, PCSK6-AS1, CD8A, ENSG00000234620, TMEM80, RN7SL418P, RPRD1B, AC010325.2, KLHL6, RANBP1, LOC102723324, STEEP1, MIR4638, POMK, CA1, H3C5P, ATPAF1, ZNF516-DT, ATP13A3, CTB-30L5.1, ERAP1, HERPUD2-AS1, PRRX1, CYB5D2, LINC01152,
ETFA, THAP3, SAV1, LOC124900637, CSGALNACT1, CENATAC, SLC45A4, ENSG00000256742, UBE2J1, KCTD2, FBXO10, LRATD1, VPS53, LOC100996660, FIS1, AC022154.1, FKBP1B, RPL13, FANCL, CHCHD2, LOC101929488, ENSG00000264031, PDZD7, ZNF367, MIR548AW,
NCKAP1, AC073842.1, NEMP1, COL1A1, CSTF2, AC007663.4, TNIP1, WWC1, MIR4999, KNSTRN, KIAA0586, TMEM14B, DARS1, METTL8, BCHE, GTF2B, LINC02366, CATSPERD, NOP10, FLOT1, AFF3, GFRA3, UACA, MYH9, TIPARP,
SLC15A3, RCOR3, HSPA5-DT, NKIRAS1, ITPR3, SLC26A6, DTX3L, DISP1, CDC27, MIR4710, ENSG00000269095, ENSG00000257477, BRF1, CRTC3-AS1, SERINC4, AC135178.4, CCT6P1, SLC23A1, RC3H1-DT, IL12RB1, RNU6-450P, CUL7, LOC105375903, CEP20, SKAP2,
AF064858.3, CCDC112, SMIM2-AS1, DNAAF4, LNC-LBCS, PPP1R14B, AC006058.3, AL451085.1, ENSG00000236869, PAK5, TAF4, WDR62, TXNRD1-AS1, CCDC150, AC078850.2, HELZ, NTNG1, PLD6, MILIP, RNU6-752P, ENSG00000241146, SLIT2, POPDC1, ZMIZ1-AS1, MIR6797,
LOC124900447, MZT2B, RPTOR, INCA1, JAGN1, CCR3, TRAJ27, ZNF385A, TM4SF4, ENSG00000279799, DDX19A, FGFR1OP2, EOLA2, BRF2, RBMXL1, EIF2B5, CHCHD5, FAM174A-DT, JAZF1, GTF3C4, C2orf42, PAK4, ATP5PDP1, BAD, MTARC2,
ZNF92, ZNF3, FBXO24, WHR1, RNU4-1, DENND3, RPS15AP11, CSTF2T, ENSG00000277828, ENSG00000253666, AC119396.1, ENSG00000279689, AC106782.5, COMMD5, SCOC, RSRP1, ZNF559, HEATR5B, ENSG00000215006, CAV2-DT, ITGB8-AS1, TRIM23, NDUFA13, GIMAP1, RNGTT,
RPL23AP12, ENSG00000228283, NFIB, HPS1, SERINC1, SHCBP1, ZNF630, ENSG00000223797, MOCOS, MIR4503, LINC02980, ZDHHC1, IFT38, ENSG00000267561, PCDHGC4, LRRC49, TAF3, RCC1, SLCO4A1, PRTFDC1, KDM1B, FAIM2, TXN, ENSG00000231547, PTBP2,
CIITA, RBM45, ZNF776, MIR4508, ENSG00000260005, STK32C, USP21, PIP4K2A, FRG1HP, NAB2, CAPN1-AS1, NMUR1, CSMD2-AS1, ZNF2, ENSG00000228477, CHORDC1, KIF3A, YTHDF1, FBXL13, TCF25, TBC1D1, UBQLN1, ZIK1, AC090360.1, GXYLT1,
AL365295.1, ENSG00000279459, LOC124904039, UFD1-AS1, MCEE, ZNF747-DT, ZNF292, AL033528.2, MAMSTR, EPSTI1, DICER1, ZNF253, ENSG00000234232, ATXN2L, AC254633.1, SMARCC2, RPLP1, GUCY1A1, ENSG00000269590, RPL9, ENSG00000234001, ZDHHC23, DARS1-AS1, WASHC2C, TMEM210,
CFLAR, JUP, CRNKL1, PAQR3, FECH, RUNDC1, IMMP1L, ENSG00000213297, ZNF518B, PPP6R2, ZNF818P, FIRRM, CENPQ, LSMEM1, SEPTIN4, NIPSNAP3A, COQ7-DT, SEPTIN6, CKLF, MBD3, ENSG00000229970, FAABTP, LBR, ITPKA, C12orf75-AS1,
PILRA, AC010632.1, ENSG00000270149, GLTC1, MCCC2, ENSG00000226912, FAM86JP, LINC00523, LILRA1, HERC4, SMARCAL1, ZBED3-AS1, SIGIRR, SNORD32A, ENSG00000263126, GPR160, CCDC89, TWF2, SOX6, ENSG00000228506, DTWD2, LTO1, DNM1L, ZNF445, SDHC,
ATP5PO, AL138831.2, LRP5, COQ5, TBC1D24, LOC107985688, ENSG00000250645, SPSB1, MMACHC, EVI5, BORA, SKIDA1, ENSG00000265693, NAA25, CPM, NPAS3, NIM1K, AKAP12, ENSG00000279253, AKAP8L, CTXND2, PNKP, RPS16, PIMREG, YPEL3,
IL17F, KCTD1, AC021016.3, AC005013.1, ATP10A, AC009093.2, SCN1B, DNAAF1, ENSG00000226193, ENSG00000279329, ATP6V0B, RNA5SP40, ENSG00000259577, SDC2, GOLPH3, SART3, ST3GAL1, TCEANC, TMEM212, NCOA7, SRM, AC016876.3, GCNT2P1, ENSG00000260572, APTX,
ENSG00000229291, PTGR3, PLPP7, AC010320.1, TARBP1, LRP6, PLEKHG4B, VAPB, ENSG00000242242, MIR4727, DOCK8-AS1, INSIG1, ZNF766, OXSR1, ADGRB3, U2AF2, MRPL11, SKP1, CTPS1, CHRNA1, NBEA, ENSG00000278217, SPTB, TTLL7, POLA2,
LINC02693, MVD, USP54, ODC1, C11orf65, APBA2, AC093904.1, LMTK1, ENSG00000256407, DENND6A-DT, UBE2E2-DT, TOMM5, CINP, DUSP13B, ISL1, ENSG00000214189, BCORL1, SPATA2L, FZD6, DBNDD1, AL162171.1, CENPE, TGFBRAP1, ENSG00000253217, DDOST,
NUP205, DNPH1, COA3, CBFA2T3, RARA, ENSG00000263063, MIR2117HG, SP3, DUSP10, TRGJP, CAPN10, LINC00857, TSPYL1, INTS5, ZNF215, ENSG00000270604, PAPSS1, AC132872.1, ENSG00000228917, ENSG00000266904, SLC30A3, NR1H3, GNG11, PCSK7, KANSL1L,
ACTL6A, ABLIM2, ZNF773, PACRGL, BRAF, SNORA63, RGMA, MYD88, SYNJ2BP-COX16, LMAN1L, AL359711.2, AC011466.1, LINGO1, C11orf98, AC116351.2, LINC01684, AP4E1, PHF12, MIR6811, GNAQ, MRM3, ENSG00000198106, CTSA, SRGN, HAS2-AS1,
MLX, SLC27A5, MAPT, ZNF746, ENSG00000227036, ENSG00000272645, TOX, STAU2-AS1, ACP6, PDP2, EREG, CYSTM1, CRTC3, PREB, ENSG00000271099, CLTA, SHBG, NBPF14, KATNB1, PLA2G4A, ABITRAM, MAST4, LINC01359, ZSCAN5A-AS1, ADPGK,
KIF15, TMEM192, SNORA78, MUL1, SOX2-OT, MYL6B, SPIRE2, MAPK14, WSCD2, EMC4, ENSG00000257883, ZC3H14, SYNPO, SYNCRIP, ATP5PD, AC005342.2, RNF40, PRDM6-AS1, CCDC50, ACTR3C, TMEM250, FBXO42, BORCS5, GDF9, CLEC4OP,
KLKB1, PRPF8, RAB14, ST6GALNAC1, CPSF6, VPS33B, POLB, DBF4, EEPD1, MN1, LOC124906002, KLHL5, CCR10, RN7SL471P, JRKL, TTBK1, GPAT4, ENSG00000242244, ERLIN2, ENSG00000279650, RNF19B, CSE1L-DT, ISYNA1, ANO4, STX12,
EML3, BCL3, TEFM, LINC00690, RBBP5, PNPO, AC010894.3, MIR6500, ING2, KLHL27, AL359232.1, SREBF2, FEZF1-AS1, PAM, MIR100HG, ENSG00000227175, ANKRD13A, F2R, EME2, SAMD11, DENND6A, PICK1, TRAC, ENSG00000243766, TRIM25,
GPR55, PLEKHN1, ADCY4, SGK3, EIF4G3, ATP8B3, MRPL10, AVPI1, ENSG00000279093, DOT1L, PTBP1, MCTS1, RITA1, WDR91, ZBTB8A, RAD18, IFT57, AC069503.3, AC087752.3, AC064805.1, TRAPPC13, AC087392.5, CABIN1, COPS4, USF2,
DNALI1, GTF2IRD1P1, FMNL2, ENSG00000224032, UQCC2, ARMH3, CKAP4, GSTO1, LOC646548, ICAM2, GDPD5, MIR378A, SMG7, AL358072.1, GLI4, FASTKD1, NUDCD2, DNAI1, C1S, ENSG00000279641, ENSG00000283224, ENSG00000279337, SNORD25, AJ011931.1, SNAPC3,
XIAP, AC100791.1, TEX41, ZNF101, SCAMP3, LINC01451, PKD2, ADGRL1, VSIG10, COX6C, CCDC39-AS1, GRK3, ENSG00000269469, CREB3L4, ZC3H4, CDC42EP3, SDHAP1, CCDC152, AC116025.2, ANP32E, GCC2, IARS2, F12, PMPCA, DCAF15,
APOLD1, MGST3, MGAT2, KIAA1328, ENSG00000254223, CAP1, TXN2, WEE1, C7orf57, ENSG00000270808, ENSG00000279908, TMTC1, SNORD14C, ENSG00000228350, ENSG00000258569, BAALC, SLC60A2, NME7, AL133268.2, PUM3, CDH15, MCEMP1, ZNF433, MIR6809, NAA35,
ENSG00000258457, MYZAP, AKR1B1, GGA2, ENSG00000262519, MIR6769B, EHMT1, ENSG00000233491, WDR5B-DT, AL589765.5, ENSG00000261242, PPIEL, LILRA4, IAH1, ETV1, SIN3B, CHCHD4, RNU6-406P, FAM161A, TMED8, ENSG00000224988, ERBB3, ENSG00000187172, MPDZ, LINC01558,
ADGRF3, CHPF, NAXD, SEMA4A, JTB, ARPC3, NIPAL1, UQCRFS1-DT, ENSG00000273654, LINC00853, DNAJC3-DT, CYP11A1, MARS1, ENSG00000254635, ZNF793, EED, MTMR9LP, TYSND1, CCDC110, SNORA73B, RPS3AP19, JARID2-AS1, TLCD5, DCAKD, ARHGEF7,
CAST, LOC124907880, HAMP, AC010201.1, ESM1, PTGES2, TENM2, PIH1D1, CD9, SDCCAG8, ENSG00000236021, NGRN, DVL2, ENSG00000262633, PRKCI, PRKCZ, ARFGEF2, CDK12, ATP6V0E2, GLMP, RAPH1, WDR11, QPCT, SULT1A1, SPRY2,
SASH1, MTR, MARCHF9, ENSG00000279620, ANKRD7, GBF1, GALNT13, GPC1, LOC124904669, FCER2, FAM222B, SURF4, C18orf32, SPIN1, RN7SL502P, ENSG00000238132, ENSG00000250432, PSMD8, ENSG00000259251, L3MBTL3, VIPAS39, SARAF, TMEM167B-DT, WWTR1-AS1, AC027763.2,
CCDC86, ENSG00000176654, C20orf203, AC008676.1, ARHGAP44-AS1, ADGRG1, DZIP1L, ENSG00000254483, B3GNT8, UBA7, PTPN22, TOR4A, LIPH, VEPH1, EMX2, FTL, PIM1, LOC124900554, TFAP4, INPP4A, HTR3A, FAIM, AC011491.3, TLE3, AC004839.2,
CCN3, DDX60, THY1, AC024575.1, AC016737.1, ENSG00000260742, MED14, MEX3A, LINC02280, ZC3H12D, ENSG00000271086, RPL41, U2AF1L4, TRAPPC10, AC092155.1, FUCA2, ASAP2, PTK6, TAF15, AL354950.1, ARSB, DDAH1, RYK, USP6NL-AS1, RIOK3,
LINC02068, TPCN1, AC124067.2, LINC01011, ENSG00000179082, PSMD11, LOC124905134, PTPN6, GABARAPL1, HVCN1, APPL2, CNKSR3, ZW10, CRY2, DDX24, ENSG00000255136, WEE2-AS1, MTA3, FBXW11, PHF14, SCO2, PLEKHH1, AC015726.2, CYP1A1, RNF138,
RPL34-DT, HSPA5, TUBA1A, CDHR3, AC113192.3, ENSG00000253549, PMM1, PEDS1-UBE2V1, ATP5MF-PTCD1, MRRF, ENSG00000268267, GRHL1, AGPAT1, COG6, AC119677.1, AL162713.1, GTF2IP1, OGFOD1, AC121761.2, PAF1, PLPPR3, ENSG00000217862, LOC124900540, MBTPS2, ARSD,
TAPT1, ATP5MG, MPC2, ERGIC3, DNM1, AC093496.1, SIPA1, SIKE1, RN7SL346P, INTS12, PLEKHM2, TCEA2, HTRA2, FAM167A, ENSG00000255508, ARNT2, ENSG00000257341, SMIM10, LOC101928335, CFAP410, RILPL1, NICOL1, CD7, TAOK2, AC104984.1,
AC093249.2, UVRAG, MIR4429, GRSF1, DEPDC7, AC012150.2, AC004231.3, ZNF423, LRRC47, ZIC2, GDNF, KBTBD8, KIN, SLC25A17, ENSG00000198211, VPS45, ENSG00000266373, FAM174B, CFH, JMJD1C, PLEKHF2, HECTD1, VAV3, RNU12, FIGN,
B9D1, ZNF511-PRAP1, AC073957.1, CEP152, RN7SKP11, CERCAM, RABEP2, PTPRB, IGHV1OR15-9, TRIB1, AMER1, DNAJB13, RNF19A, AP001970.1, LINC01852, KAT7, PCED1B, ENSG00000260170, RNF121, ZRANB3, AL133330.1, SERINC5, NAA40, YBEY, RNU5E-4P,
SFT2D1, SAMM50, LINC02569, CREB3L2, PKP2, RPLP1P13, RNF135, ZBTB26, SYF2, ENSG00000226390, ENSG00000233038, MANF, RUBCNL, FBF1, ENSG00000271220, ENSG00000251537, TDRKH, OTUB1, MIB2, MAP2K6, DDX17, ENSG00000148362, ENSG00000197943, NDFIP1, TMSB4XP4,
TPST1, DHX30, FRY, ARAF, E2F3, TRIM11, HOXB2, IDH3A, B3GAT3, POLRMT, RNU6-990P, ABCC3, FOXO1, ENSG00000280287, HOXB4, TOR2A, SVIL, UBTD1, ENSG00000270761, GRIPAP1, FRS2, CSRP2, ENSG00000257830, ATF7-NPFF, AC102941.1
